# Dsl1/NZR complex

Organism: Aspergillus nidulans FGSC A4
Source: Gene Ontology annotations
Aspect: cellular component
Evidence codes: IBA biological aspect of ancestor; IEA electronic annotation

A multisubunit tethering complex, i.e. a protein complex involved in mediating the initial interaction between vesicles and the membranes with which they fuse, that is involved in trafficking from the Golgi apparatus to the ER. In Saccharomyces cerevisiae the Dsl1p complex contains Dsl1p, Tip20p, and Sec39p.

Genes annotated directly (2):
- ANIA_04884 (RINT-1 family protein): part of, IBA; IEA
- ANIA_09435 (uncharacterized protein): part of, IBA

Identifier: GO:0070939
Synonyms: Dsl1p complex; NZR complex
Parent terms: is a vesicle tethering complex; is a endoplasmic reticulum protein-containing complex
